Smad1
Mus musculus, miEAA, TransmiR Transcription factors precursor

microRNAs (75):
mmu-let-7f-2, mmu-mir-101b, mmu-mir-101c, mmu-mir-106b, mmu-mir-12185, mmu-mir-144, mmu-mir-15b, mmu-mir-16-2, mmu-mir-1668, mmu-mir-1927, mmu-mir-1938, mmu-mir-1967, mmu-mir-1968, mmu-mir-23a, mmu-mir-24-2, mmu-mir-25, mmu-mir-27a, mmu-mir-3069, mmu-mir-3076, mmu-mir-3077, mmu-mir-3086, mmu-mir-30c-1, mmu-mir-30e, mmu-mir-3103, mmu-mir-3113,
mmu-mir-3535, mmu-mir-3572, mmu-mir-3620, mmu-mir-451a, mmu-mir-486a, mmu-mir-486b, mmu-mir-491, mmu-mir-5046, mmu-mir-5133, mmu-mir-5615-1, mmu-mir-5620, mmu-mir-5710, mmu-mir-6236, mmu-mir-6400, mmu-mir-6903, mmu-mir-6913, mmu-mir-6919, mmu-mir-6920, mmu-mir-6921, mmu-mir-6922, mmu-mir-6926, mmu-mir-6955, mmu-mir-6957, mmu-mir-6960, mmu-mir-7004,
mmu-mir-7006, mmu-mir-7007, mmu-mir-7014, mmu-mir-7020, mmu-mir-7036a, mmu-mir-7052, mmu-mir-706, mmu-mir-7077, mmu-mir-7078, mmu-mir-7079, mmu-mir-7080, mmu-mir-7084, mmu-mir-709, mmu-mir-719, mmu-mir-7237, mmu-mir-7650, mmu-mir-7666, mmu-mir-7676-2, mmu-mir-7687, mmu-mir-7a-1, mmu-mir-8116, mmu-mir-8119, mmu-mir-872, mmu-mir-93, mmu-mir-98
